# Metrorrhagia

Organism: Homo sapiens
Source: Rat Genome Database disease ontology annotations
Evidence codes: IAGP association of genotype and phenotype

Abnormal uterine bleeding that is not related to MENSTRUATION, usually in females without regular MENSTRUAL CYCLE. The irregular and unpredictable bleeding usually comes from a dysfunctional ENDOMETRIUM.

Genes annotated directly (1):
- MRTFB (myocardin related transcription factor B): IAGP from ClinVar PMID:37013900

Identifier: DOID:9004160
Synonyms: Bleeding Between Periods; Breakthrough Bleeding; Dysfunctional Uterine Bleeding; Dysfunctional Uterine Bleedings; Intermenstrual Bleeding; Spotting
Parent terms: is a endometrial disease; is a Uterine Hemorrhage
